Human alphaherpesvirus 1 serine/threonine protein kinase US3 (gene: US3)
Homo sapiens, Enrichr library Virus-Host PPI P-HIPSTer 2020

Set type: human proteins that interact, or are predicted to interact, with a virus or viral protein
Resource: http://phipster.org/

Genes (872):
LCK, DAPK3, YWHAQ, PHLDA3, MYLK, BRAF, CCNG2, SLF1, SCYL2, USH1G, CSNK1D, TGFBR2, Q5SRD3, PAK3, ANKRD20A2P, TRIM28, MEF2C, APOA5, ANKRD19P, MLKL, PPP1R16B, IGF1R, MAP3K2, PIM1, BAG3,
ANKRD26, ANKS1A, KSR1, ALK, PAK2, PRKAB1, CDKN2D, FLT1, IKBKE, PRKCH, ANKRD37, DIAPH1, CHUK, PRKG1, DOCK5, PRKAA1, ADCK1, SBK2, TRPV5, DZANK1, ARHGEF4, ANKRD20A1, MAPK9, BMX, HUNK,
CASP8, TSSK1B, DYRK1B, ITGA4, FGFR4, ABL1, ZDHHC13, MINK1, RAD23B, SNCA, MAP3K11, ZMYND8, BRSK1, RYK, DCLK1, MALT1, CCNL1, ANKRD23, NPM1, CCNF, CAMK4, CNTD1, EPHA4, ASB4, RPS6KA2,
ANKRD39, CDK5R1, MAP3K8, PDPK1, PCK1, DIPK1B, KDR, TSSK6, DDX3X, RUNX1T1, MKNK1, TARS1, CCNT1, SHANK3, HOXB1, CCNJL, CD8A, FANK1, SIK3, PABPC1, CDK14, CSNK2B, STAC, EPHA2, STK25,
MAST2, CAMK2A, ANKRD26P1, ERN2, EP300, ZHX1, SIK2, SOWAHC, SSH2, PNCK, Q5T2P9, ADGRG2, MAP4K3, NUDT12, OXSR1, OBSCN, PKN2, HNRNPM, NOTCH2, ANK2, DAAM1, ASB9, EPS15, STK32A, HSP90AA1,
CTNNB1, YWHAB, IRS4, NFKBIL1, ATP1B1, TBK1, PLA2G6, EPHB2, GLI1, MASTL, ANKRD1, RIPK4, STK35, WASF1, PAAF1, AURKA, LIMK2, MIB1, CDK8, ASB11, HIPK1, MAPK7, ACVR1B, ABTB1, NPR1,
CDKN2C, STK38, PAK4, IBTK, ARX, BRF1, CDK4, GIT1, PTK2B, PHF8, MAP2K1, GTF2B, BCORL1, CCNYL2, HOXA2, RAPH1, ERBB2, TIGD6, CCNC, ANK3, CCNYL1, CCNJ, STAT1, PRKAR1B, AGAP4,
APP, ABL2, TBCK, EPHA6, TYK2, RHOA, ANKRD50, PKN1, NFKBIA, CCNI2, GLIS3, CSNK1E, AKT2, CLK1, FGFR1, MAP3K14, DDR2, ANKS3, NEK2, KSR2, DAPK2, CELF6, AGAP5, SHF, FGR,
COQ8A, SRC, ANKRD44, CDK18, NCK1, CCNI, DIPK1C, STRADA, FRMPD2, TRIO, ANKEF1, PKM, PRKD2, NUAK2, MAP4K1, EPHA7, SUMO2, TNK1, PKDCC, PASK, STK36, NIM1K, ANKMY2, CDK12, ZAP70,
PRSS3, CASKIN1, SRMS, DIDO1, MAPK1, STK38L, ASPG, CDK13, CCNP, CAMK1, PLK1, EPHB1, TNKS, CCNG1, SRPK2, CDKL1, CSNK1A1L, TP53BP2, ANKDD1B, YWHAH, PRKCG, EML6, TNKS2, SH2B2, CDK16,
PFKFB1, CSNK2A3, STK24, HOXB8, PTK6, STK40, SBK3, PAK5, STAC3, NFKB1, PFDN1, SH3D19, NEK3, CCND1, PSMD10, TNK2, TBR1, NRBP1, MAP3K15, STK10, ATXN3, SCYL1, RIOK3, UBD, MYLK4,
NEK11, ANKRD6, ABTB2, CDK11B, UBR2, IRS2, RPS6KB2, GAK, ANKRD20A5P, ANKRD63, NEK5, ANKRD42, CUL5, CDK5, HACE1, MAP3K10, CTTNBP2, ANKRD33, CCNQ, RIPK2, PLEKHA7, NCF4, MEIS3P2, CAMK2G, CSF1R,
MAP2K5, ASB12, USP39, YES1, MAST4, CTDP1, ASB7, HSP90AB1, ACVR2A, CABLES1, PRKCI, PRKAB2, CCNQP1, UIMC1, ZDHHC17, IL7R, KIT, TEX14, SLK, RPS6KA4, KCNAB1, CDK20, ULK4, PLK3, PHKG2,
ACVR1, TNIK, ANKRD34B, FGFR2, POTEI, MAPKAPK5, RET, BRSK2, GRK2, CLIP3, GRK5, LATS1, ARHGEF11, KIR3DS1, TONSL, DENND5A, AURKB, PTPN7, MAGEA4, CHGB, ARHGAP23, FYN, STK11, TAOK2, PRKG2,
CASP10, POTEJ, CDKL2, MAP3K1, WNK2, CAMK1D, ASB18, CDK11A, MAPK3, ANKRD36, PDIK1L, MAP3K19, ANKRD53, ADRB2, ASB3, PFAS, CDKN2B, CDK9, CUL4A, ANKRD61, FEM1C, TP53, PEAK1, STK32C, CKS1B,
ANKLE1, HSPA8, COQ8B, BUB1B, EHMT1, BCR, TRPM1, EPHB4, BCL3, LMTK3, ELAVL1, DAPK1, ANKRD20A3P, MIB2, STK3, PBK, FEM1B, MAPKAPK3, RAF1, CAMK1G, TLK1, MAPK4, MAPK10, CLK2, SOX2,
ANK1, ASB1, STYK1, NRK, HCK, RAB24, KCNAB2, MARK2, EPHA5, DIPK2B, ANKRD34A, EIF2AK2, VSX1, EPHA8, MAP4K4, TSSK4, ANKRD13B, NFKB2, AXL, SGK1, GSK3B, AKT1, ASB2, ANKHD1, BMPR1B,
CLK4, MYH9, CABLES2, NEK9, PRKACB, LY6G6F, ABTB3, MAP4K5, PHLPP1, CDK1, CDK7, NOTCH3, AAK1, ANKRD60, PDGFRB, DIPK2A, PRKCA, NEK7, NFATC4, ANKRD27, MAST3, HDAC1, EPHB6, RB1, PRKD1,
CCNB1, DYRK1A, LATS2, NOTCH1, LYN, FGFR3, DUXA, CAB39, GUCY2F, MIXL1, MELK, ISX, YWHAE, ESPNL, EHMT2, BMPR2, CAMKK1, NTRK3, VCP, TEK, CDK5R2, ASB5, PLS3, MYO3B, RPS6KA1,
CCNYL3, PAK1, MAP3K13, NEK6, MAP3K9, CCNY, POTEE, ANKRD28, STK33, DUSP4, KANK3, CDX1, GRK4, LILRB1, CDK3, MARK4, DYRK4, CAB39L, GRB2, CSNK2A1, WNK1, CSNK1G3, IRAK2, SMAD3, ASB16,
KALRN, CDKL5, MAP3K4, PPP1R12B, SUMO1, CDKN3, STK39, NRARP, INSR, NOTCH4, UACA, MERTK, MMS19, STK16, JAK1, PRKD3, FLT3, SFN, HSPA4, KIDINS220, MAPKAPK2, RIPK3, PRKACG, DYNLL1, MAP3K3,
SQSTM1, CDKL4, CELSR1, TANC1, MAP4K2, GRK1, ACVR2B, STKLD1, ANKRD29, ANKRD12, ANKRD31, MAPK6, ANKRD62, SBK1, ANKRD30BL, TAOK1, MAPK8IP1, A8MYG8, CD28, MAPK15, ULK3, SH3RF3, TTBK1, PRKACA, TRIB2,
TRIB1, SH3YL1, RSKR, PDE4D, CPSF7, ASB6, MYLK2, PAK6, BRCA1, OMG, TXK, COBL, CIT, RPS6KL1, SCYL3, COPB1, ASB13, CAMTA2, CCNL2, TDRD5, ANKRD52, HOXB9, SHROOM1, MAGI1, CUL3,
MAP3K6, DDR1, GRK7, AURKC, BCOR, POTEB2, MAP3K7, SYK, FEM1A, TESK2, MOS, ERBB4, PCLO, PRKCZ, ACAP1, SF3A1, VCAM1, MARK1, NTRK1, TNNI3K, DGKZ, UBC, ANKS1B, PLK4, CUL1,
HNRNPA1, ANKDD1A, CNPPD1, MAPK12, PPFIA3, RBM20, ANKRD30A, MAK, SIRT1, ARHGAP20, MAP3K12, ROCK2, ANKZF1, GSK3A, ITK, EPN1, HTATSF1, TGFBR1, SOWAHD, MAPK8IP3, ULK1, ANKIB1, CCNE2, PRKCD, WNK4,
ESPN, DCLK2, YWHAG, BRF2, CSNK1G1, HNRNPH1, ACVRL1, TAP2, DYRK3, PKMYT1, ANKRD22, CSK, MAPK8, MAP2K2, ANKFY1, CDK2, RPS6KA5, MAPK11, CDK10, PSMD4, BTK, GIT2, NFKBIB, ASZ1, MET,
CCNH, AGAP11, IRAK1, NEK4, SH3RF2, ANKRD33B, PCNA, MAP2K6, NEK10, CAMK2D, STK31, MYC, EVL, FASLG, RPS6KA3, PRKAR2A, SGK3, BAIAP2, STK4, MAP3K5, CCNT2, NRBP2, CCNB3, RIOK2, AXIN1,
FN1, TERB1, ROCK1, PIM3, CCNA2, LHX5, CHEK1, NFKBID, EGFR, MAP2K7, HIPK2, PEA15, PLK2, TAOK3, OSTF1, TANC2, RPS6KA6, AGAP7P, PRP4K, RBL1, RPS6KC1, MARK3, IRS1, MUSK, CTNNBIP1,
MAPRE1, TESK1, ANKRD66, EPHA3, BARD1, PDPK2P, ANKRA2, CAMK2B, MAPK14, NTRK2, POTEA, CASK, PPP1R12A, BCCIP, PXK, ANKK1, NDUFA9, CPNE7, MSN, ESR1, PPARGC1A, SIK1, RAI14, ITPR3, STK17B,
ANKRD2, GABPB1, ANKAR, CDK6, CTR9, PRKAR2B, LIMK1, HIPK4, CCNA1, FBXW5, STK32B, MAST1, JAK2, MYLK3, STK26, PIK3R1, PRKY, RBM15, RPS6KB1, RIPK1, DYRK2, TEC, CSNK1A1, PTK2, GRAPL,
FES, ASB8, CCNK, GAB2, ILK, HGS, RFXANK, DIPK1A, SGK2, ARRB2, PKN3, TIE1, CAMKK2, ASB15, TUBA1A, CCNE1, CSNK1G2, LILRB2, PDGFRA, PTPRR, CILK1, PRKX, PHKG1, PSKH1, CDKN2A,
CCNB2, AKT3, ARL1, B2M, MATK, ANKRD30B, YWHAZ, STRADB, MEF2A, TTK, WEE2, TSSK2, SH2D6, HIPK3, EML5, POMK, VARS1, CCND2, MACF1, ERBB3, POTEG, MKNK2, CHEK2, ULK2, LCOR,
ANKRD17, ANKRD16, MAPK13, EIF4A3, LRRK2, PSKH2, TLK2, ANKRD49, SEBOX, ORC6, SNRK, CSNK2A2, NLK, PRKCE, ANKRD24, HSF5, MAP2K3, LRRK1, ANKRD36B, SH2D7, PRKCQ, PIM2, CUL4B, HSPA5, EPHA10,
ANKRD20A4P, EZR, RBL2, STAT3, ARHGAP32, ANKS4B, CAMKV, ADCK5, ANKRD65, RPL27A, PAICS, NFKBIE, SH2D4B, ANKRD55, PRKAA2, A8MQB9, ENAH, PRKCB, NEK8, TPCN1, ASAP1, NUAK1, ATM, IRAK4, ARAF,
SRPK1, PLK5, ANKRD36C, ANKRD20A8P, ANKRD9, TRIB3, CLK3, CALM1, ACVR1C, CCND3, IKBKB, GRK6, TTN, ASB14, ANKRD34C, CDC42, CCNO, JAK3, HNRNPA2B1, CAPN1, DUSP10, TSSK3
